Organism: Homo sapiens
Source: MSigDB 2026.2.Hs, GO biological process

Members (29):
TREM2, LBP, JUND, IL33, THBS1, MIR142, SPACA3, WNT5A, CD200, TLR4, HSPD1, TNIP2, PLA2G4A, IL33R, IL10, CCL3, MMP8, MIR145, STAP1, IL4R, HAVCR2, IRGM, TLR6, LRRK2, IL13,
TAFA3, KARS1, CEBPA, TTBK1

Gene set: GOBP_POSITIVE_REGULATION_OF_MACROPHAGE_ACTIVATION
positive regulation of macrophage activation
Exact source: GO:0043032
